# negative regulation of signal transduction by p53 class mediator

Organism: Canis lupus familiaris
Source: Gene Ontology annotations
Aspect: biological process
Evidence codes: IEA electronic annotation

Any process that stops, prevents or reduces the frequency, rate or extent of signal transduction by p53 class mediator.

Genes annotated directly: involved in, IEA (6):
- HAPSTR1 (HUWE1 associated protein modifying stress responses)
- MDM4 (MDM4 regulator of p53)
- MLXIPL (MLX interacting protein like)
- MORN3 (MORN repeat containing 3)
- RAD54B (RAD54 homolog B)
- TAF3 (TATA-box binding protein associated factor 3)

Further genes annotated to more specific terms (13):
- PPEF1 (protein phosphatase with EF-hand domain 1)
- KDM1A (lysine demethylase 1A)
- PSMD10 (proteasome 26S subunit, non-ATPase 10)
- MDM2 (MDM2 proto-oncogene)
- MARCHF7 (membrane associated ring-CH-type finger 7)
- TWIST1 (twist family bHLH transcription factor 1)
- ARMC10 (armadillo repeat containing 10)
- PRKN (parkin RBR E3 ubiquitin protein ligase)
- ATAD5 (ATPase family AAA domain containing 5)
- MIF (macrophage migration inhibitory factor)
- SNAI2 (snail family transcriptional repressor 2)
- CD74 (CD74 molecule)
- SNAI1 (snail family transcriptional repressor 1)

Identifier: GO:1901797
Synonyms: down regulation of signal transduction by p53 class mediator; down-regulation of signal transduction by p53 class mediator; downregulation of signal transduction by p53 class mediator
Parent terms: is a regulation of signal transduction by p53 class mediator; is a negative regulation of intracellular signal transduction
Regulates: negatively regulates signal transduction by p53 class mediator
Child terms with annotated genes: negative regulation of DNA damage response, signal transduction by p53 class mediator (8); negative regulation of intrinsic apoptotic signaling pathway by p53 class mediator (10)
